# PMC3172216-pone.0023082.s005.xlsx-EGR1 Expression Table txt-CLID EGR1

Organism: Homo sapiens
Source: Enrichr library Rummagene transcription factors
Set type: gene sets mined from supplementary tables of open-access papers
Resource: https://rummagene.com/

Genes (644):
ABTB3, ACP3, ACTG2, ADAM19, ADAMTS1, ADAMTS4, ADAMTS5, ADCY4, ADH1A, ADH1B, ADH1C, ADM, ADORA2B, AK3, AKR1B1, AKR1C1, AKR1C2, AKR1C3, AKR1C4, ALDH1A1, ALDH1A3, ALDH3A2, ALDH3B1, ALPL, ANAPC13,
ANGPT1, ANGPTL2, ANKRD1, ANLN, ANPEP, AOX1, APAF1, APCDD1, APOD, AQP1, ARHGDIB, ARHGEF3, ARL6IP5, ARMCX1, ASAP3, ASPM, ASPN, ATAD2, ATP1B1, AURKB, AUTS2, AVPI1, BAALC, BAMBI, BGN,
BHLHE22, BHLHE40, BMP2K, BMP4, BOC, BTBD2, BUB1, C1QTNF6, C1R, C1RL, C1S, C2CD2, C3, CALB2, CAPN5, CASP1, CAT, CAV1, CAVIN2, CCL2, CCL20, CCL8, CCN4, CCNA2, CCNB1,
CCNB2, CD68, CDC20, CDC42EP2, CDC42EP4, CDCA3, CDCA5, CDCA7, CDCA8, CDH2, CDK2, CDK5RAP2, CDKN2A, CDKN2B, CDT1, CEBPD, CEMIP, CEMIP2, CENPA, CENPE, CENPV, CH25H, CHN1, CHURC1-FNTB, CITED2,
CKAP2, CKS1B, CLDN11, CLDN23, CLIC6, CMKLR2, CNN1, CNN3, CNTNAP1, COBLL1, COL10A1, COL11A1, COL22A1, COL4A1, COL4A2, COL4A5, COL7A1, COL8A1, COL8A2, COLEC12, COMP, CORO1B, CPA4, CPE, CPXM2,
CRABP2, CREB3L2, CRIP1, CRLF1, CRYAB, CSE1L, CSRP1, CTPS1, CTSB, CTSC, CTSK, CTSO, CUEDC1, CXCL1, CXCL12, CXCL14, CXCL2, CXCL3, CXCL5, CXCL6, CYBRD1, CYP1B1, DAAM2, DACT1, DCN,
DEPDC1, DGLUCY, DHCR24, DHRS3, DIO2, DKK1, DLC1, DLGAP5, DNAJB9, DNAJC9, DOCK10, DPP4, DPYD, DPYSL2, E2F7, EFEMP1, EFHD1, EGFL6, EGR1, EGR2, EHBP1, EHD4, ENC1, ENPP1, ENPP2,
EPAS1, EPB41L3, EPHB6, EPSTI1, ETV4, EVL, EXO1, EXOSC8, EXOSC9, EXTL1, F10, F2R, F2RL1, FAM20C, FAM43A, FBLN1, FBLN2, FBN2, FBXO32, FBXO5, FCGRT, FEN1, FGF13, FGF9, FHL1,
FIBCD1, FJX1, FKBP11, FLRT2, FMOD, FN1, FNBP1, FNTB, FOXF2, FST, FSTL3, FSTL5, FTH1, FUCA1, FYCO1, FZD8, GADD45A, GADD45B, GAL, GAS1, GBP1, GBP2, GBP3, GDF6, GFPT2,
GGCT, GINM1, GLI3, GLIPR1, GLIPR2, GLRX, GLS, GMNN, GPAM, GPM6B, GPNMB, GPR15, GPX1, GPX4, GSDMD, GTSE1, H2AZ1, H2BC13, H2BC5, H4C1, H4C11, H4C12, H4C13, H4C14, H4C15,
H4C16, H4C2, H4C3, H4C4, H4C5, H4C6, H4C8, H4C9, HAPLN3, HAS2, HCST, HELZ2, HIBADH, HMGCS1, HMOX1, HNRNPAB, HS3ST3A1, HSD11B1, HSD17B2, HSPA1A, HSPA2, HSPB3, ID1, ID3, IDNK,
IER3, IFI35, IFI44, IFIH1, IFIT1, IFIT1B, IFIT2, IFIT3, IFITM1, IFITM2, IFITM3, IFNGR1, IGDCC4, IGF2, IGF2R, IGFBP2, IGFBP3, IGFBP4, IGFBP5, IL10RB, IL11, IL17RB, IL1R1, IL1RN, IL6,
IL6ST, INHBE, INSIG1, IRF1, IRF9, ISG20, ITGA11, ITGA3, IVNS1ABP, JAZF1, KCNG1, KCNJ2, KHDC4, KHDRBS3, KIF11, KIF20A, KIF20B, KIF21A, KIF2C, KIT, KITLG, KLF4, KLF9, KRT18, KRT7,
KRTAP1-1, KRTAP1-3, KRTAP1-4, KRTAP1-5, LAMA2, LAMA4, LAMA5, LARGE1, LDB2, LDLR, LGALS3, LGR4, LHFPL6, LIF, LIMS1, LIN9, LIPA, LMCD1, LMNA, LMO4, LPXN, LRIG3, LRR1, LRRN3, LSS,
LTBP2, LTBP4, LTBR, LUM, LY6E, LYN, MAD2L1, MAN1A1, MANF, MAOA, MAP3K20, MAP3K4, MAP3K5, MAP3K7CL, MAP7, MASP1, MATN2, MBP, MCM10, MCM4, MCM5, MCM7, MEIS2, MELK, MEOX1,
MFF, MGARP, MICAL2, MLPH, MME, MMP1, MMP3, MPP4, MPRIP, MRGPRF, MRPS6, MSC, MSMO1, MT1X, MT2A, MTFP1, MUC1, MX1, MX2, MXD4, MYLIP, MYO10, NAMPT, NAP1L3, NDN,
NDRG1, NEDD4, NES, NET1, NETO2, NFIL3, NFKBIA, NKX3-1, NOP53, NOX4, NPTX2, NQO1, NUSAP1, OAS2, OLFML1, OSBPL6, OSR2, OXTR, P4HA2, PAM, PAPPA, PARP14, PARP9, PAWR, PCDH18,
PCLAF, PCOLCE, PCOLCE2, PDE5A, PDGFC, PDGFD, PDGFRA, PDGFRL, PDXP, PFKFB4, PFKP, PHLDA1, PHYH, PLAU, PLEK2, PLEKHA4, PLEKHA5, PLGRKT, PLIN2, PLK4, PLOD2, PLPP3, PLPPR4, PLSCR1, PLSCR4,
PLXDC2, PMEPA1, PMP22, PODN, POLA2, POLE2, POLE3, POSTN, PPARG, PPP1R13L, PPP1R14A, PPP1R14C, PRC1, PRCP, PRDM1, PRDM8, PRICKLE1, PRICKLE2, PROS1, PRPS1, PRRX2, PSEN2, PSMB10, PSMD2, PSME1,
PTGDS, PTGES, PTGFR, PTGIS, PTGS1, PTH1R, PTPRN, PTTG1, PTTG2, PTTG3P, PTX3, PYCARD, RAB11FIP2, RAB38, RAB3IL1, RAB9A, RABGAP1, RAD51AP1, RAI14, RALGDS, RAMP1, RDH10, RECK, RECQL, REV3L,
RFC4, RFC5, RGL1, RGS4, RHBDF1, RHOB, RHOBTB3, RIPOR2, RNASEH2A, RNASET2, RPS29, RPS6KA2, RRM1, S100A10, S100A16, S100A3, S100A4, SAMD11, SC5D, SCD, SDC1, SDCBP, SDF2L1, SELENBP1, SELENOP,
SEMA3B, SEMA3C, SEMA5A, SEMA7A, SERPINB1, SERPINB2, SERPINB6, SERPINB7, SERPINE1, SERPINF1, SERPING1, SETBP1, SFRP1, SFRP2, SGCD, SGCE, SGSH, SIPA1L2, SLC15A3, SLC20A1, SLC25A19, SLC39A14, SLC39A8, SLC7A5, SLC8B1,
SLC9A9, SLIT2, SLIT3, SMAD3, SMAD6, SMARCA2, SMPDL3A, SMYD3, SNCAIP, SOCS2, SOD2, SOX9, SP110, SPAG5, SPHK1, SPOCD1, SPON1, SPP1, SQOR, SRPX, SRPX2, STAT1, STAT2, STC1, STC2,
STMN1, STOM, SULF1, SULF2, SVIL, SYNM, SYTL2, TACC3, TBX2, TCEA3, TCF4, TCIM, TDG, TENT5C, TERF1, TFPI, TFPI2, TGFBR2, TGFBR3, TGM2, TIMP3, TK1, TM4SF1, TMEM200A, TMEM237,
TMPO, TNFAIP3, TNFAIP6, TNFRSF10A, TNFRSF10B, TNFRSF10C, TNFRSF10D, TNFRSF11B, TNFRSF12A, TNFRSF14, TNFRSF19, TOP2A, TPM1, TPX2, TRIM47, TRIP13, TRIP6, TRPC6, TTC39C, TTK, TTL, TUFT1, TWIST1, UAP1, UBA7,
UBASH3B, UBE2C, UBE2L6, UBE2S, UBL3, UCK2, UGCG, UHRF1, UPP1, UST, VAMP5, VEGFC, WEE1, WSB2, WTAP, ZBTB21, ZFP36, ZNF395, ZNF521

Study: PMC3172216
